Organism: Homo sapiens
Source: ChEA3 tissue library, cervix
Content: genes co-expressed with the factor in samples of this tissue

Co-expressed genes (300):
LIN7C, ATP7A, MTRNR2L1, NPR3, SLC7A11, NEGR1, MTRNR2L8, SLC16A7, MTRNR2L12, DIS3, RAB31, COL25A1, CTD-2124B8.2, RNF212, POMK, GDI2P2, ELL2, PRPF38A, ESCO2, EXOSC9, DBT, PLEKHA2, DCAF10, MTND3P9, MCMDC2,
SLCO1C1, RPL36AP33, SEC24A, ARRDC3, MTRNR2L10, SEMA3A, COA8, RFC1, RP11-184I16.3, BTF3L4, CTC-303L1.1, IFNA13, LUZP2, SMU1, IFNE, AC131263.1, AC073657.1, FER, CYFIP2, FNDC3A, IFNWP2, SRP72, MTRNR2L11, MTND4P22, PLCB4,
RP11-501C14.7, DIAPH3, TRPM3, CSTF1, CAMK4, RAD1, IFNA1, KRR1, LIX1L, MTRNR2L4, WDR76, CFAP74, OLFM1, RPL22, ALPL, COX6B2, AC079354.6, CHEK1, PNPT1, CPM, LIN54, MTRNR2L6, SLC25A40, RP11-397J20.1, TBXT,
NECTIN4-AS1, CENPL, SLC2A13, HIF1AP1, AC006077.4, TRIM24, TAF9B, BOD1L1, RP1-241P17.7, FNDC9, PTH2R, KANK4, PMPCB, RP1-39G22.4, DTL, CBX5, AL132640.1, RP11-29O13.1, RBMS2, AGPS, BLM, LSM5, PDE3A, USP1, RPS15A,
TMTC1, ZFX, RP11-639E23.1, NNT, TENM1, AP000654.5, IFNA11P, USP37, RP11-290D2.5, IFNA12P, LDHBP1, RP5-1046G13.2, RO60, SPC24, CUL4A, RBM48, RP11-49I11.3, MLNR, IFNA8, PCSK1, AC007559.1, RP5-1065J22.2, BNIPL, AL365202.1, RP11-235P11.1,
PTP4A2, AK3P5, TCF7, RP11-609L3.2, RP11-115M14.1, IMMP2L, AC007347.1, PDS5A, SMC2, PCID2, EIF2S3, DHFR, PPIL3, APPL1, TSLIG2, SNIP1, SLC8A3, LMBRD2, RPE, NUP155, HELZ, GNAL, AL691477.1, MTIF2, RP11-59D5__B.3,
OR5M14P, AFG2A, RP11-80N2.2, SEPTIN14P12, EXOC4, SMNDC1, RP11-174O3.4, AACSP1, SYAP1, TFAM, GNAI3, RP11-181C21.4, SYF2P2, IFNA6, OPN1SW, AC073065.3, FBXO4, ZNF644, IPO7, PALS2, CFL1P8, RP11-712L6.8, DCD, AC090154.1, IRAK2,
TIFA, IFNA2, RP11-201O14.2, OR2AE1, C5orf34, RP11-374M1.9, RP11-10L12.2, RPL7AP6, NKAPD1, SPP2, EPHA7, RPL31P52, RP5-1099C19.2, RP1-136J15.5, TKTL2, C1orf56, RP11-203I16.7, PLEKHH1, AC000041.8, RP11-49I11.2, SENP1, EIF4B, SLC31A1, APOOP4, SPDYE2B,
CNOT7, ZNF548, SIPA1L1, IPO5, AC016831.6, NAA11, ELF2, SLCO1B7, ZNF426, AC079305.5, HLTF, RP11-1149M3.2, ZNF281, RPL7, REPS2, RP11-274J15.2, MTCYBP11, SLC26A5, SUB1P4, RCC2P8, ZNF587P1, RPS27, TNKS, CTA-276O3.4, PCLAF,
CYCS, SUB1, RP11-206L10.17, PCGF5, F13B, AC093826.1, CENPH, RP11-749H20.3, AL645728.1, PECR, AC016831.3, ITIH1, OR6X1, XTBD1, SLC25A13, FHL2, CLSPN, SAP30BP, MBP, CAST, ATG12, HTRA4, RPL39, TPRKBP1, COP1P1,
POLK, RP11-47I22.4, BZW1P2, DNTTIP2, MTERF4, OVCH1, RP11-1084J3.1, LARS1, RP11-525G12.1, CELA2A, DDX59, VTI1BP1, ANKHD1, HMGN1P24, CCDC73, CHAF1B, RFKP2, MCM4, SLC25A1P1, TMOD3, CBLL2, RP11-777B9.5, PCDH17, MTCO1P55, NDUFB10P1,
RP11-712B9.6, SDE2, TCF12, RP11-75N20.2, MRPS30, GYPA, ATF6, TRPC7, RP11-108K3.5, ACBD5, RP11-1109M24.14, GFPT1, BARD1, CTC-308K20.4, P4HA1, GHSR, ELP2, SCARA5, RP11-382A18.3, CD24, TES, COX11, AL596220.1, DPYD, GSTO2

Transcription factor: NR3C1 (nuclear receptor subfamily 3 group C member 1)
